regulation of PERK-mediated unfolded protein response (GO:1903897)
Homo sapiens, miEAA, GO Annotations indirect mature

microRNAs (42):
- hsa-miR-668-3p
- hsa-miR-5688
- hsa-miR-5579-5p
- hsa-miR-3130-5p
- hsa-miR-1180-5p
- hsa-miR-4650-3p
- hsa-miR-3121-3p
- hsa-miR-5589-3p
- hsa-miR-4729
- hsa-miR-30a-5p
- hsa-miR-6756-3p
- hsa-miR-597-5p
- hsa-miR-5582-3p
- hsa-miR-6845-3p
- hsa-miR-384
- hsa-miR-7114-3p
- hsa-miR-4773
- hsa-miR-335-5p
- hsa-miR-16-5p
- hsa-miR-545-3p
- hsa-miR-199a-5p
- hsa-miR-4482-5p
- hsa-miR-3127-3p
- hsa-miR-548aj-3p
- hsa-miR-548x-3p
- hsa-miR-548am-3p
- hsa-miR-548j-3p
- hsa-miR-548aq-3p
- hsa-miR-4451
- hsa-miR-548ae-3p
- hsa-miR-4768-5p
- hsa-miR-379-5p
- hsa-miR-6832-3p
- hsa-miR-2053
- hsa-miR-6833-3p
- hsa-miR-93-3p
- hsa-miR-627-3p
- hsa-miR-6873-3p
- hsa-miR-3529-5p
- hsa-miR-584-5p
- hsa-miR-548ah-3p
- hsa-miR-495-3p
